Organism: Rattus norvegicus
Source: miRDB v6.0
Method: targets predicted by MirTarget, scored from 50 to 100; a score above 80 is most likely real

Predicted targets, score 80 to 90 (15):
- Cc2d1b (coiled-coil and C2 domain containing 1B)
- Rnmt (RNA (guanine-7-) methyltransferase)
- Usp25 (ubiquitin specific peptidase 25)
- Etfbkmt (electron transfer flavoprotein subunit beta lysine methyltransferase)
- Mageh1 (MAGE family member H1)
- Yipf6 (Yip1 domain family, member 6)
- Il36rn (interleukin 36 receptor antagonist)
- Gpr22 (G protein-coupled receptor 22)
- Hmcn1 (hemicentin 1)
- LOC681325 (hypothetical protein LOC681325)
- Iars1 (isoleucyl-tRNA synthetase 1)
- Zfp275 (zinc finger protein 275)
- Crebzf (CREB/ATF bZIP transcription factor)
- Daam1 (dishevelled associated activator of morphogenesis 1)
- Spin2a (spindlin family member 2A)

Predicted targets, score 90 to 100 (9):
- Hap1 (huntingtin-associated protein 1)
- Lrrc42 (leucine rich repeat containing 42)
- Mybl1 (MYB proto-oncogene like 1)
- Nr0b1 (nuclear receptor subfamily 0, group B, member 1)
- Pdzd8 (PDZ domain containing 8)
- RT1-Db1 (RT1 class II, locus Db1)
- Trappc2 (trafficking protein particle complex subunit 2)
- Wrnip1 (WRN helicase interacting protein 1)
- Ypel5 (yippee-like 5)

microRNA: rno-miR-3596b
